# regulation of amyloid fibril formation

Organism: Homo sapiens
Source: Harmonizome dataset GO Biological Process Annotations 2025
Set type: biological process
Association: gene-biological process associations from curated gene annotations
Measurement: association by literature curation

Genes (17):
- HSPG2 (heparan sulfate proteoglycan 2)
- PFDN6 (prefoldin subunit 6)
- PFDN2 (prefoldin subunit 2)
- USP8 (ubiquitin specific peptidase 8)
- PFDN1 (prefoldin subunit 1)
- TREM2 (triggering receptor expressed on myeloid cells 2)
- PSEN1 (presenilin 1)
- VBP1 (VHL binding protein 1)
- APP (amyloid beta precursor protein)
- APOE (apolipoprotein E)
- CRYAB (crystallin alpha B)
- CHRFAM7A (CHRNA7 (exons 5-10) and FAM7A (exons A-E) fusion)
- LDLR (low density lipoprotein receptor)
- PFDN5 (prefoldin subunit 5)
- CLU (clusterin)
- IAPP (islet amyloid polypeptide)
- PFDN4 (prefoldin subunit 4)

Link: http://amigo.geneontology.org/amigo/term/GO:1905906
